Thalamic, Brain
Mus musculus, singleCellBase

Papers: Molecular atlas of the adult mouse brain
Tissue: Brain

Markers, PMID 32637622 (1):
- Rora (RAR-related orphan receptor alpha)
